Organism: Macaca mulatta
Source: Gene Ontology annotations
Aspect: biological process
Evidence codes: IBA biological aspect of ancestor; IEA electronic annotation

Genes annotated directly (3):
- ELP5 (elongator acetyltransferase complex subunit 5): involved in, IBA
- QNG1 (Q-nucleotide N-glycosylase 1): involved in, IBA
- QTMAN (queuosine-tRNA mannosyltransferase): involved in, IBA

Genes annotated directly: involved in, IEA (15):
- AARS1 (alanyl-tRNA synthetase 1)
- CDK5RAP1 (CDK5 regulatory subunit associated protein 1)
- CDKAL1 (CDK5 regulatory subunit associated protein 1 like 1)
- DTWD2 (DTW domain containing 2)
- GTPBP3 (GTP binding protein 3, mitochondrial)
- METTL1
- METTL6
- OSGEP (O-sialoglycoprotein endopeptidase)
- QTRT1 (queuine tRNA-ribosyltransferase catalytic subunit 1)
- QTRT2 (queuine tRNA-ribosyltransferase accessory subunit 2)
- SARS1 (seryl-tRNA synthetase 1)
- THG1L (tRNA-histidine guanylyltransferase 1 like)
- TRDMT1
- TRMT9B
- TYW2

Genes annotated directly: involved in, IBA; IEA (6):
DTWD1, NSUN6, THUMPD1, TRIT1, TRUB1, WDR4

Further genes annotated to more specific terms (68):
- TRMT61A
- DALRD3 (DALR anticodon binding domain containing 3)
- ELP4 (elongator acetyltransferase complex subunit 4)
- TRMT5
- TRMT44
- TRMO
- TPRKB (TP53RK binding protein)
- SEPSECS
- ADAT2
- DUS4L (dihydrouridine synthase 4 like)
- THUMPD2 (THUMP domain containing 2)
- LOC703026
- PUS3 (pseudouridine synthase 3)
- NSUN3 (NOP2/Sun RNA methyltransferase 3)
- PUS1 (pseudouridine synthase 1)
- MPST (mercaptopyruvate sulfurtransferase)
- NAT10 (N-acetyltransferase 10)
- TXNDC12 (thioredoxin domain containing 12)
- NSUN2 (NOP2/Sun RNA methyltransferase 2)
- HSD17B10 (hydroxysteroid 17-beta dehydrogenase 10)
- TRMT13
- METTL2A
- URM1 (ubiquitin related modifier 1)
- TRMT1L
- DUS3L (dihydrouridine synthase 3 like)
- OSGEPL1 (O-sialoglycoprotein endopeptidase like 1)
- ALKBH8
- TRMT10B
- TRMT1
- FTSJ1 (FtsJ RNA 2'-O-methyltransferase 1)
- GON7 (GON7 subunit of KEOPS complex)
- TRMU
- ELP2 (elongator acetyltransferase complex subunit 2)
- TRMT10A
- ELP1 (elongator acetyltransferase complex subunit 1)
- PUS10 (pseudouridine synthase 10)
- ALKBH1 (alkB homolog 1, histone H2A dioxygenase)
- DUS1L (dihydrouridine synthase 1 like)
- PUS7 (pseudouridine synthase 7)
- TARBP1
- BCAP29 (B cell receptor associated protein 29)
- PUSL1 (pseudouridine synthase like 1)
- RPUSD4 (RNA pseudouridine synthase D4)
- TRMT112
- ELP3 (elongator acetyltransferase complex subunit 3)
- THADA (THADA armadillo repeat containing)
- MTFMT (mitochondrial methionyl-tRNA formyltransferase)
- TRMT10C
- THUMPD3 (THUMP domain containing 3)
- TLK2 (tousled like kinase 2)
- TYW3 (tRNA-yW synthesizing protein 3 homolog)
- TYW5 (tRNA-yW synthesizing protein 5)
- QTGAL (queuosine-tRNA galactosyltransferase)
- ELP6 (elongator acetyltransferase complex subunit 6)
- TRMT6
- SARS2 (seryl-tRNA synthetase 2, mitochondrial)
- SLC35F2 (solute carrier family 35 member F2)
- WDR6 (WD repeat domain 6)
- CTU1 (cytosolic thiouridylase subunit 1)
- RPUSD2 (RNA pseudouridine synthase domain containing 2)
- YRDC (yrdC N6-threonylcarbamoyltransferase domain containing)
- TRUB2 (TruB pseudouridine synthase family member 2)
- TRMT61B
- DUS2 (dihydrouridine synthase 2)
- MOCS3 (molybdenum cofactor synthesis 3)
- CTU2 (cytosolic thiouridylase subunit 2)
- LCMT2 (leucine carboxyl methyltransferase 2)
- MTO1

GO term: tRNA modification
The covalent alteration of one or more nucleotides within a tRNA molecule to produce a tRNA molecule with a sequence that differs from that coded genetically.
Identifier: GO:0006400
Parent terms: is a tRNA processing; is a RNA modification
Child terms with annotated genes: tRNA wobble base modification (27); tRNA dihydrouridine synthesis (5); tRNA threonylcarbamoyladenosine modification (5); charged-tRNA amino acid modification (4); tRNA methylation (36); tRNA pseudouridine synthesis (9); wybutosine biosynthetic process (5); tRNA thio-modification (6); tRNA methylthiolation (2); tRNA acetylation (1); mitochondrial tRNA modification (10); regulation of translational initiation by tRNA modification (1)
